Organism: Gallus gallus
Source: Gene Ontology annotations
Aspect: biological process
Evidence codes: IEA electronic annotation

Genes annotated directly (1):
- VPS54 (VPS54 subunit of GARP complex): involved in, IEA

GO term: cellular response to progesterone stimulus
Any process that results in a change in state or activity of a cell (in terms of movement, secretion, enzyme production, gene expression, etc.) as a result of a progesterone stimulus.
Identifier: GO:0071393
Parent terms: is a response to progesterone; is a cellular response to steroid hormone stimulus; is a cellular response to ketone
